amine N-methyltransferase activity
Rattus norvegicus, Gene Ontology annotations

Catalysis of the reaction: S-adenosyl-L-methionine + an amine = S-adenosyl-L-homocysteine + a methylated amine. Acts on primary, secondary and tertiary amines.

Identifier: GO:0030748
Parent terms: is a S-adenosylmethionine-dependent methyltransferase activity
Aspect: molecular function
Evidence codes: IBA biological aspect of ancestor; ISO sequence orthology

Genes annotated directly (1):
- Inmt (indolethylamine N-methyltransferase): enables, IBA; ISO
